ZNF800 (zinc finger protein 800)
Homo sapiens, ChEA3 tissue library, circulatory

Content: genes co-expressed with the factor in samples of this tissue

Co-expressed genes (300):
ATXN7 ATAD2B ZNF791 CDKL5 NUFIP2 BRAF AGO3 ZNF431 DHX36 CTD-2554C21.2 INO80D ZNF708 ZNF506 ZNF141 ASH1L USP15 TUT4 CCDC66 CCDC30 RASEF ZNF675 MUC20 CEP95 KMT2C GLB1L3
NPIPB4 ZNF347 SFMBT2 MTO1 OLA1P3 C2orf92 RP11-453N18.1 CRLF3 RAB21 SGK3 JMJD1C HLA-L EFCAB5 PCDHA4 DGKH MED13 PDE12 INTS6 CNKSR3 SCLT1 CYB5R4 RORA ZNF529 GPATCH2L IYD
ZFYVE16 KLRD1 REL C2CD3 SCAF11 SPATA6L TYW5 XRN1 ZBTB43 SMC5 LCOR PDE6A GALR1 CFLAR LHFPL5 SERPINA10 C4BPB SMG1 EFCAB13 PRRG4 DELEC1 TMEM236 STK3 RBAK ZNF283
ZNF480 ZNF37A CENPC KIAA2012 CTD-2311M21.2 MYSM1 LPP ODF2L HELB ZNF814 FAM135A ZNF383 ZNF774 SMG1P3 GPR82 FAM221A CFL1P1 RP11-484L7.2 TERF1 TSC22D2 NIPBL TPH2 HAPSTR1 FSD1L ZNF611
C8orf34 ZNRF2 LRRTM2 ALG13 DENND4A ZNF445 PHF20L1 AFF4 TAOK1 AC073333.1 MAPKAPK5 POC1B C4orf36 CCDC125 RP11-226E21.4 GOLGA2P5 SAMD8 HMBOX1 RP11-153M7.3 SLC25A16 POLK ZNF562 ACSBG1 GOLGA4 AP000769.1
B4GALNT2 ARID2 CHD1 TET2 TEX9 ADGRE2 RICTOR SLC1A3 AL023806.1 RALGAPA1 CARINH RRN3P1 KCNJ13 WHAMMP3 ZNF546 TRAPPC3L BDP1 CLEC4E BCLAF3 TIGD1 REV3L MKLN1 PATL2 ZNF154 SPDYE5
PHIP ZNF793 ZNF292 EYS KRABD5 SLC71A3P RP11-455G16.1 DDHD1 USP49 RP11-646I6.3 STK33 SETD2 ZBTB25 ZEB2 NFAT5 SPN FGF13 AC009060.1 N4BP2L2 PURB SLC35A3 GCSAML ARMC8 RBMS1 SLFN12L
TLL2 CYB5R5 ASB4 AP3B2 XIAP FAM47E ARHGAP5 KANSL1L ZNF44 NXNL2 ELF2 ASPA ADCY2 VCPIP1 MAGI2 AACSP1 APOL4 ZNF554 PTGR2 C5AR2 C9orf72 OPRM1 PTBP2 ZNF264 ACSM2A
AKR1B15 RSBN1 GNRHR2 ZNF551 BRWD1 SPDYE16 RP11-157K17.5 CATSPER2 TMC2 SREK1 IGFL4 AK9 ARHGAP26 FEM1B BBIP1 PPTC7 CCNT2 RPS20P22 SOS2 RP5-1063M23.3 MTRFR ZNF200 RP11-9J18.1 ZNF440 SPAG9
ZNF644 UBXN2A AC092881.1 GTF2IP7 ZBTB10 CLLU1 SRGAP3 RIF1 USP45 DMAC2L AC024560.3 GPR155 MYO1F KIN RPAP2 RP11-386I23.1 HINFP CCDC186 RGMA CTSLP2 HELZ ZNF8 QKI KDM7A PTAR1
MPV17L SLC27A5 SAG AAK1 BAZ2B TSEN2 TC2N PHC3 DYRK1A CEP350 SCIMP KCNB1 ZNF654 EPPIN POU2F1 BRD10 C12orf76 SHPRH NPAT GADL1 CD180 POU5F2 HIPK3 PPP5D1P RP11-33B1.1
RAPGEF6 ZNF37BP FAM227A GABPB2 PAG1 CHD9 LASP1NB UBN2 HECTD2 ATP10B ZNF224 ZBTB20 SFT2D2 CCNH LINC02898 SMAD2 TRIM33 SLC35E3 CD38 ZNF670-ZNF695 UNC80 RP11-308D16.2 SACK1F ARHGAP15 ADAM32
